Organism: Homo sapiens
Source: Harmonizome dataset GeneRIF Biological Term Annotations
Set type: biological term
Association: gene-biological term associations from literature-supported statements describing functions of genes
Measurement: association by literature curation

Genes (14):
TGFB2, HIF1A, TGFB1, PRL, EDN1, FABP3, LAMA3, G6PD, SOST, EDNRA, APOE, MAPT, KLK3, AIMP1

Gene list: sci
